Organism: Homo sapiens
Source: RegNetwork

Targets (13):
- PTGDS (prostaglandin D2 synthase)
- H2AC6 (H2A clustered histone 6)
- ADIPOQ (adiponectin, C1Q and collagen domain containing)
- UBE2I (ubiquitin conjugating enzyme E2 I)
- SYT4 (synaptotagmin 4)
- DRD1 (dopamine receptor D1)
- ERBB2 (erb-b2 receptor tyrosine kinase 2)
- MYC (MYC proto-oncogene, bHLH transcription factor)
- IRAK2 (interleukin 1 receptor associated kinase 2)
- CRYAB (crystallin alpha B)
- YEATS4 (YEATS domain containing 4)
- CITED4 (Cbp/p300 interacting transactivator with ED-rich tail 4)
- VPS11 (VPS11 core subunit of CORVET and HOPS complexes)

Regulator: TFAP2B (transcription factor AP-2 beta)
